Organism: Homo sapiens
Source: ChEA3 tissue library, fibroblast
Content: genes co-expressed with the factor in samples of this tissue

Co-expressed genes (300):
ZFP36, FOSB, CSRNP1, JUNB, PPP1R15A, JUND, GUCY1A1, SOCS3, CEBPB, C11orf96, UBD, ZFHX3, RASD1, TNFAIP3, STUM, TGFB3, PER1, ATF3, IRF8, OR2I1, PI15, REPS2, TSPAN7, XIRP1, PNRC1,
SLAMF8, HOXC12, DTX1, CD74, OLFML2B, DUSP1, BRD2, RHOB, MCL1, EGR3, LEF1, LCP2, NFKBIA, NRXN2, ABHD17A, TEX101, CHST11, IER5, SPON1, TYMP, SPARCL1, HSPA1A, PFKFB3, SERPING1, FMO1,
KLF2, CXXC4, BHLHE41, IER2, CHST15, ZNF777, BMP8B, NR1D1, COL10A1, DNAJB1, GBP5, HSPA6, RNF144A, GEM, PKNOX2, NR4A1, XXBAC-BPG181B23.6, TDO2, KDM6B, HLA-DRA, KLF6, SELP, ZIC5, PPP1R9B, NOD2,
RORA, FOSL2, HIVEP2, CDR1, UBE2QL1, MMP13, TNFSF10, NDRG1, ENPEP, RNF40, PTGDR, CCR1, LONRF3, POU2AF2, ZFP36L1, AEBP1, GADD45B, NFATC2, BARX1, CXCL13, BHLHE40, MMP7, HLA-A, UNC5C, POU3F3,
CEBPD, FZD1, H1-10, SH3PXD2B, ST3GAL4, NBL1, PIM3, YBX3, CXCL9, CXCL2, HLA-DRB1, ELL, PPFIBP1, TBC1D10B, TSC22D3, GSG1L, GOLM1, RNF19B, C4A, SASH3, KIAA1217, ITPRIP, DUSP8, EPSTI1, HIC1,
GASK1B, PLCL1, TWIST1, CCN4, MBD2, HLA-F, FMOD, GBP2, IRF2BP1, GARIN4, PTPRE, ARC, IER5L, HAS1, GGT5, MAFB, SBF1, LRP3, GAS7, KDM5C, ZBTB7A, TSPAN11, AP3D1, HLA-DRB4, PRRX1,
KLHL21, GUCY1B1, BCAR1, GSC, GNB1, MMP9, CDKN1B, ETS1, TNFRSF6B, TAMALIN, TNFSF11, BRD1, HLA-DRB3, AFAP1L2, IER3, NR4A3, MECP2, ADAMTS4, TSHZ2, REXO1, COL6A5, LSAMP, MIDN, HEY2, ROBO1,
RARB, DLL1, IGKV1-33, DNAJA4, NKD2, RP11-777B9.5, FAM168A, PLEK, CRY2, FOXO3, HLA-B, METRNL, ZSWIM4, PPP1R37, ABL2, ERF, COL3A1, MRC1, SLED1, CIMAP1B, LST1, KLF9, ZC3H12A, CALM3, PPP1R18,
SMCR8, CCL19, THRA, SIK3, WDR82, LGALS9, TNIP1, SEPTIN8, ADD1, WIPF1, PDZRN3, YBX1, CH507-42P11.8, VGLL4, AKAP13, SPSB1, KRTAP21-4P, STRN4, PIK3R1, PDE4D, GTPBP1, IQSEC1, HSPA7, IRF1, FBRS,
FKBP8, AFF4, DDX24, SAFB2, PHC2, ZBTB4, CYP7B1, ATF4, IRS2, SNX10, GUCY1A2, CALML3, EPN1, LDLRAD4, FOXK1, TAOK2, TPBGL, MTCL3, MAPKAPK2, SBNO2, SUPT5H, XXBAC-BPG116M5.17, ZNF316, EVL, TRIB1,
RRAGD, MAP3K10, SF3B2, PDZRN4, ZNF609, NFATC1, TBC1D9, ZZEF1, ZNF503, SFRP4, C2, ADAMTS2, CTDP1, NCF4, RABL6, NCOR2, RAB35, RP11-466H18.1, MARK2, ARHGEF12, VCAM1, STK24, PPP1R10, HTRA3, AMBRA1,
SBF2, USF2, TNN, CSNK1D, HCAR2, TNRC18, FNDC1, KRTAP5-2, GIGYF2, CIC, KHSRP, DISP2, TGFB1, FZR1, RNF169, FAM53B, OS9, MMP11, SPTBN1, FOXK2, SF3A1, DLX2, PMEPA1, HR, F5

Transcription factor: JUN (Jun proto-oncogene, AP-1 transcription factor subunit)
